# Bardet-Biedl syndrome 3

Organism: Rattus norvegicus
Source: Alliance of Genome Resources disease annotations
Evidence codes: IEA electronic annotation

A Bardet-Biedl syndrome that has material basis in homozygous mutation in the ARL6 gene on chromosome 3q11.

Associated genes (1):
- Arl6 (ARF like GTPase 6): implicated via orthology, IEA based on ARL6 (Hsa), Arl6 (Mmu)

Identifier: DOID:0110125
Synonyms: BBS3
Parent terms: is a Bardet-Biedl syndrome
